Organism: Homo sapiens
Source: miEAA, GO Annotations indirect mature

microRNAs (59):
- hsa-miR-411-5p
- hsa-miR-193b-5p
- hsa-miR-192-5p
- hsa-miR-494-3p
- hsa-miR-4524b-3p
- hsa-miR-6823-5p
- hsa-miR-197-3p
- hsa-miR-4722-3p
- hsa-miR-6832-5p
- hsa-miR-4433b-3p
- hsa-miR-4425
- hsa-miR-375-3p
- hsa-miR-450b-3p
- hsa-miR-5089-5p
- hsa-miR-8062
- hsa-miR-4465
- hsa-miR-6513-3p
- hsa-miR-4435
- hsa-miR-1303
- hsa-miR-6778-3p
- hsa-miR-4740-3p
- hsa-miR-3942-3p
- hsa-miR-335-5p
- hsa-miR-4802-3p
- hsa-miR-3147
- hsa-miR-6728-5p
- hsa-miR-26b-5p
- hsa-miR-7-5p
- hsa-miR-3185
- hsa-miR-4433a-3p
- hsa-miR-4252
- hsa-miR-5580-5p
- hsa-miR-483-5p
- hsa-miR-124-3p
- hsa-miR-619-5p
- hsa-miR-6504-3p
- hsa-miR-4438
- hsa-miR-1976
- hsa-miR-5100
- hsa-miR-769-3p
- hsa-miR-1297
- hsa-miR-4279
- hsa-miR-6077
- hsa-miR-6727-3p
- hsa-miR-26a-5p
- hsa-miR-4700-3p
- hsa-miR-409-3p
- hsa-miR-6513-5p
- hsa-miR-4670-3p
- hsa-miR-4781-3p
- hsa-miR-6747-3p
- hsa-miR-4524a-3p
- hsa-miR-6851-3p
- hsa-miR-510-3p
- hsa-miR-6759-3p
- hsa-miR-4755-3p
- hsa-miR-7151-3p
- hsa-miR-6807-5p
- hsa-miR-3190-5p

microRNA set: cysteine-type carboxypeptidase activity (GO:0016807)
